# low-density lipoprotein particle remodeling

Organism: Gallus gallus
Source: Gene Ontology annotations
Aspect: biological process
Evidence codes: IBA biological aspect of ancestor; IEA electronic annotation

The acquisition, loss or modification of a protein or lipid within a low-density lipoprotein particle, including the hydrolysis of triglyceride by hepatic lipase, with the subsequent loss of free fatty acid, and the transfer of cholesterol esters from LDL to a triglyceride-rich lipoprotein particle by cholesteryl ester transfer protein (CETP), with the simultaneous transfer of triglyceride to LDL.

Genes annotated directly (1):
- CETP (cholesteryl ester transfer protein): involved in, IBA

Genes annotated directly: involved in, IEA (6):
- ABCG1 (ATP binding cassette subfamily G member 1)
- APOB (apolipoprotein B)
- LIPC (lipase C, hepatic type)
- PLA2G10 (phospholipase A2 group X)
- PLA2G5 (phospholipase A2 group V)
- PLA2G7 (phospholipase A2 group VII)

Identifier: GO:0034374
Synonyms: LDL remodeling; LDL remodelling; low-density lipoprotein particle remodelling
Parent terms: is a plasma lipoprotein particle remodeling
